Curated Gene Ontology annotations of one organism
Evidence codes: ISS sequence or structural similarity

host cell cytoplasm (cellular component, GO:0030430)
- PA (Protein PA-X): located in, ISS

host cell nucleus (cellular component, GO:0042025)
- PA: located in, ISS

Organism: Influenza A virus (A/equine/London/1416/1973(H7N7))
